glutaric acidemia type 3
Homo sapiens, Alliance of Genome Resources disease annotations

A peroxisomal disease characterized by isolated accumulation of glutaric acid in the absence of other clinical phenotype that has material basis in homozygous or compound heterozygous mutation in the SUGCT gene on chromosome 7p14.1.

Identifier: DOID:0112246
Synonyms: GA3; GA III; glutaric aciduria 3; Glutaric Aciduria III; glutaric aciduria type 3; Glutaryl-CoA Oxidase Deficiency
Parent terms: is a autosomal recessive disease; is a Glutaric Aciduria; is a peroxisomal disease
Evidence codes: IAGP association of genotype and phenotype; IEA electronic annotation

Associated genes (1):
- SUGCT (succinyl-CoA:glutarate-CoA transferase): implicated, IAGP | implicated via orthology, IEA based on Sugct (Mmu)
